peptidyl-lysine propionylation
Homo sapiens, Gene Ontology annotations

The propionylation of peptidyl-lysine.

Identifier: GO:0061921
Parent terms: is a protein acylation
Aspect: biological process
Evidence codes: IDA direct assay

Genes annotated directly (1):
- EP300 (EP300 lysine acetyltransferase): involved in, IDA PMID:17267393
